Organism: Arabidopsis thaliana
Source: Gene Ontology annotations
Aspect: biological process
Evidence codes: IMP mutant phenotype

Genes annotated directly (1):
- MYB118 (myb domain protein 118): acts upstream of or within, IMP PMID:25194028

GO term: negative regulation of endosperm development
Any process that stops, prevents or reduces the frequency, rate or extent of endosperm development.
Identifier: GO:1904095
Synonyms: down regulation of endosperm development; down-regulation of endosperm development; downregulation of endosperm development
Parent terms: is a negative regulation of developmental process; is a regulation of endosperm development; is a negative regulation of reproductive process
Regulates: negatively regulates endosperm development
